Organism: Drosophila melanogaster
Source: Gene Ontology annotations
Aspect: biological process
Evidence codes: IBA biological aspect of ancestor; IDA direct assay; IMP mutant phenotype

Genes annotated directly (7):
- cal1 (chromosome alignment defect 1): involved in, IMP PMID:20940262; IDA PMID:24469636
- Cenp-C (Centromeric protein-C): involved in, IMP PMID:20862486; IDA PMID:24469636; IMP PMID:25562660
- cid (centromere identifier): involved in, IMP PMID:16839185; IBA
- His3.3A (Histone H3.3A): involved in, IBA
- His3.3B (Histone H3.3B): involved in, IBA
- mars (mars): involved in, IMP PMID:18761010; IBA
- Spc105R (Spc105-related): involved in, IMP PMID:19590494; IMP PMID:26473960

Further genes annotated to more specific terms (6):
- Chrac-14 (Chromatin accessibility complex 14kD protein)
- Hat1 (Histone acetyltransferase 1)
- HipHop (HP1-HOAP-interacting protein)
- mam (mastermind)
- Nasp (Nuclear autoantigenic sperm protein)
- rod (rough deal)

GO term: kinetochore assembly
The aggregation, arrangement and bonding together of a set of components to form the kinetochore, a multisubunit complex that is located at the centromeric region of DNA and provides an attachment point for the spindle microtubules.
Identifier: GO:0051382
Parent terms: is a kinetochore organization; is a protein-containing complex assembly; is a membraneless organelle assembly
Child terms with annotated genes: CENP-A containing chromatin assembly (6); protein localization to kinetochore involved in kinetochore assembly (1)
